Aniridia
Homo sapiens, Human Phenotype Ontology gene annotations

Abnormality of the iris characterized by, typically bilateral, complete or partial iris hypoplasia. The phenotype ranges from mild defects of anterior iris stroma only to almost complete absence of the iris.

Identifier: HP:0000526
Synonyms: Absent iris
Parent terms: is a Aplasia/Hypoplasia of the iris

Genes with this phenotype in their diseases (47):
- BRCA2 (BRCA2 DNA repair associated): Nephroblastoma (ORPHA:654, occasional)
- BTRC (beta-transducin repeat containing E3 ubiquitin protein ligase): Isolated split hand-split foot malformation (ORPHA:2440, occasional)
- CHN1 (chimerin 1): Duane retraction syndrome (ORPHA:233, occasional)
- CTR9 (CTR9 component of Paf1/RNA polymerase II complex): Nephroblastoma (ORPHA:654, occasional)
- DIS3L2 (DIS3 like 3'-5' exoribonuclease 2): Nephroblastoma (ORPHA:654, occasional)
- DLST (dihydrolipoamide S-succinyltransferase): Hereditary pheochromocytoma-paraganglioma (ORPHA:29072, very rare)
- DLX5 (distal-less homeobox 5): Isolated split hand-split foot malformation (ORPHA:2440, occasional)
- DLX6 (distal-less homeobox 6): Isolated split hand-split foot malformation (ORPHA:2440, occasional)
- ELP4 (elongator acetyltransferase complex subunit 4): aniridia 2 (OMIM:617141, 2/5)
- EPS15L1 (epidermal growth factor receptor pathway substrate 15 like 1): Isolated split hand-split foot malformation (ORPHA:2440, occasional)
- FAM111A (FAM111 trypsin like peptidase A): osteocraniostenosis (OMIM:602361)
- FBXW4 (F-box and WD repeat domain containing 4): Isolated split hand-split foot malformation (ORPHA:2440, occasional)
- FH (fumarate hydratase): Hereditary pheochromocytoma-paraganglioma (ORPHA:29072, very rare)
- FOXC1 (forkhead box C1): Isolated aniridia (ORPHA:250923, very frequent)
- FOXE3 (forkhead box E3): Congenital primary aphakia (ORPHA:83461, occasional); congenital primary aphakia (OMIM:610256)
- GPC3 (glypican 3): Nephroblastoma (ORPHA:654, occasional)
- H19 (H19 imprinted maternally expressed transcript): Nephroblastoma (ORPHA:654, occasional)
- ITPR1 (inositol 1,4,5-trisphosphate receptor type 1): Aniridia-cerebellar ataxia-intellectual disability syndrome (ORPHA:1065, very frequent); spinocerebellar ataxia type 29 (OMIM:117360, 1/6); aniridia-cerebellar ataxia-intellectual disability syndrome (OMIM:206700, 6/6)
- KIF1B (kinesin family member 1B): Hereditary pheochromocytoma-paraganglioma (ORPHA:29072, very rare)
- LDHD (lactate dehydrogenase D): Lactic Aciduria due to D-Lactic Acid (OMIM:245450)
- MAFB (MAF bZIP transcription factor B): Duane retraction syndrome (ORPHA:233, occasional)
- MAX (MYC associated transcriptional regulator X): Hereditary pheochromocytoma-paraganglioma (ORPHA:29072, very rare)
- MDH2 (malate dehydrogenase 2): Hereditary pheochromocytoma-paraganglioma (ORPHA:29072, very rare)
- NF1 (neurofibromin 1): Hereditary pheochromocytoma-paraganglioma (ORPHA:29072, very rare)
- PAX6 (paired box 6): Isolated aniridia (ORPHA:250923, very frequent); Autosomal dominant keratitis (ORPHA:2334, occasional); Aniridia-cerebellar ataxia-intellectual disability syndrome (ORPHA:1065, very frequent); 2 more
- PITX2 (paired like homeodomain 2): Axenfeld-Rieger syndrome type 1 (OMIM:180500)
- PORCN (porcupine O-acyltransferase): focal dermal hypoplasia (OMIM:305600)
- POU6F2 (POU class 6 homeobox 2): Nephroblastoma (ORPHA:654, occasional)
- RBSN (rabenosyn, RAB effector): congenital myelofibrosis with anemia, neutropenia, developmental delay, and ocular abnormalities (OMIM:620939, 1/3)
- REST (RE1 silencing transcription factor): Nephroblastoma (ORPHA:654, occasional)
- RET (ret proto-oncogene): Hereditary pheochromocytoma-paraganglioma (ORPHA:29072, very rare)
- SALL4 (spalt like transcription factor 4): Duane retraction syndrome (ORPHA:233, occasional)
- SDHA (succinate dehydrogenase complex flavoprotein subunit A): Hereditary pheochromocytoma-paraganglioma (ORPHA:29072, very rare)
- SDHAF2 (succinate dehydrogenase complex assembly factor 2): Hereditary pheochromocytoma-paraganglioma (ORPHA:29072, very rare)
- SDHB (succinate dehydrogenase complex iron sulfur subunit B): Hereditary pheochromocytoma-paraganglioma (ORPHA:29072, very rare)
- SDHC (succinate dehydrogenase complex subunit C): Hereditary pheochromocytoma-paraganglioma (ORPHA:29072, very rare)
- SDHD (succinate dehydrogenase complex subunit D): Hereditary pheochromocytoma-paraganglioma (ORPHA:29072, very rare)
- SEM1 (SEM1 26S proteasome subunit): Isolated split hand-split foot malformation (ORPHA:2440, occasional)
- SLC25A11 (solute carrier family 25 member 11): Hereditary pheochromocytoma-paraganglioma (ORPHA:29072, very rare)
- TMEM127 (transmembrane protein 127): Hereditary pheochromocytoma-paraganglioma (ORPHA:29072, very rare)
- TP63 (tumor protein p63): Isolated split hand-split foot malformation (ORPHA:2440, occasional)
- TRIM28 (tripartite motif containing 28): Nephroblastoma (ORPHA:654, occasional)
- TRIM44 (TRIM family member 44): Isolated aniridia (ORPHA:250923, very frequent); aniridia 3 (OMIM:617142, 8/8)
- TRIP13 (thyroid hormone receptor interactor 13): Nephroblastoma (ORPHA:654, occasional)
- VHL (von Hippel-Lindau tumor suppressor): Hereditary pheochromocytoma-paraganglioma (ORPHA:29072, very rare)
- WNT10B (Wnt family member 10B): Isolated split hand-split foot malformation (ORPHA:2440, occasional)
- WT1 (WT1 transcription factor): WAGR syndrome (OMIM:194072, very frequent); aniridia 1 (OMIM:106210, 19/19); Nephroblastoma (ORPHA:654, occasional)
